# HCC-15

Organism: Homo sapiens
Source: Harmonizome dataset COSMIC Cell Line Gene Mutation Profiles
Set type: cell line
Association: gene-cell line associations by mutation of gene in cell line
Measurement: gene mutation by data aggregation

Genes (1027):
A2M, AACS, ABCA4, ABCA7, ABCB1, ABCB5, ABCC1, ABCC11, ABCC2, ABCF3, ABCG4, ABI1, ABI3BP, ABL1, ACE2, ACSBG2, ACSM1, ACSS3, ACTN1, ACTRT1, ADAD2, ADAM23, ADAMTS16, ADAMTS17, ADAMTS19,
ADAMTS2, ADAMTSL2, ADAMTSL3, ADCK2, ADCY5, ADCYAP1R1, ADGRA2, ADGRB3, ADGRE1, ADGRE2, ADGRL2, ADGRL4, ADGRV1, ADRA2B, AGAP6, AHNAK, AHNAK2, AHSA2P, AIMP2, AIPL1, AK5, AKAP13, AKAP6, ALAS2, ALDH1L1,
ALOX15B, ALPK3, AMPH, AMY2A, ANK1, ANK3, ANKAR, ANKRD30B, ANO4, ANPEP, APBA1, APBA2, APC, APC2, APOB, AQP6, AQP7, ARAP3, ARF3, ARFGEF1, ARFGEF2, ARHGAP15, ARHGAP30, ARHGAP42, ARHGDIB,
ARHGEF11, ARHGEF12, ARHGEF40, ARID3C, ARID4B, ASPSCR1, ASTN1, ASTN2, ATP13A1, ATP2B4, ATP6AP1, ATP8B2, ATRX, ATXN2L, AVPR1A, AVPR1B, AWAT2, B3GALT1, B4GALT1, B4GALT7, BCAS1, BCL11B, BCLAF1, BCO1, BIRC6,
BMP8B, BNC1, BOC, BOLA1, BRCA1, BRI3BP, BRWD3, BSN, BSND, BTN3A2, C2CD5, CABP2, CACNA1H, CADM4, CALHM3, CAND2, CAPN13, CARD14, CBLN2, CCDC18, CCDC33, CCDC8, CCDC88C, CD101, CD163L1,
CD1E, CD5L, CDC42BPB, CDCP2, CDH18, CDH7, CDH8, CDHR3, CDK5RAP2, CEACAM8, CEBPE, CENPF, CEP120, CEP170, CEP250, CEP290, CEP85L, CFAP46, CFAP58, CFAP70, CFHR4, CFTR, CGN, CHD4, CHD7,
CIAO1, CIITA, CISD1, CLEC4M, CLGN, CLIP1, CLIP2, CLSTN2, CMYA5, CNST, CNTN2, COBL, COBLL1, COG2, COL11A1, COL16A1, COL18A1, COL1A1, COL22A1, COL24A1, COL25A1, COL3A1, COL4A2, COL5A2, COL5A3,
COL6A1, COL6A3, COL6A6, COL7A1, COQ7, COX10, CR1, CR1L, CRACD, CRAMP1, CRB2, CRKL, CRP, CRYBG3, CSMD2, CSMD3, CSPG4, CTNNB1, CTNND1, CTNND2, CTR9, CTTN, CUL7, CYBRD1, CYLC2,
CYP39A1, CYP4A11, CYP4F8, CYRIA, DAAM2, DAB2, DACH2, DCAF13, DCC, DCHS1, DCHS2, DDX12P, DDX4, DDX54, DDX60, DENND1C, DEPDC7, DGUOK, DHX15, DHX37, DIPK1C, DIS3L2, DISP2, DLEU7, DLG2,
DLG5, DLX4, DLX5, DMBT1, DMD, DNAAF5, DNAH10, DNAH7, DNAH8, DNAH9, DNAI1, DNAJB13, DNAJC13, DNER, DOCK4, DOT1L, DPY19L1, DPY19L2, DPYSL4, DRC11, DRC3, DRD2, DRD3, DSCAML1, DSE,
DSG3, DUOX1, DUSP4, EDA2R, EDARADD, EDIL3, EEF2KMT, EFHC1, EFNA1, EGFR, EHBP1, EHD2, EIF2AK1, EIF4ENIF1, ELOVL7, ELP1, EMC3, ENGASE, ENTPD7, EP300, EPB41L3, EPB41L4A, EPHA5, EPHA8, EPO,
EPS8L2, ERBB4, ERC2, ERCC4, ERI2, EXD3, EXOC3, EYA1, F13B, F5, FAM133A, FAM135B, FAM170A, FAM171A1, FAM81A, FAM86C1P, FAT3, FBH1, FBL, FBN2, FBN3, FBRS, FBXO4, FCGBP, FERMT2,
FFAR3, FGA, FGD6, FGF14, FGF23, FHL3, FLG, FLG2, FLT4, FMN2, FMO1, FNBP4, FOXD4L5, FOXH1, FOXM1, FPGT, FRG1, FRMD6, FRY, FSCN3, FSD1, FSHR, FUNDC2P1, FUT3, FUT6,
GABPB1, GABRB2, GABRE, GADD45G, GAGE2B, GALNT6, GALNT9, GAPVD1, GAREM2, GAS7, GATA4, GBA1LP, GDF2, GGA1, GGT7, GJA5, GLG1, GNA14, GNB5, GNGT1, GPA33, GPLD1, GPR119, GPR141, GPR152,
GPR174, GPR4, GPR6, GPR78, GRAMD1C, GRID1, GRID2IP, GRIK3, GRIN2A, GRK4, GRM5, GSE1, GSTZ1, HACE1, HARS2, HBD, HCFC1, HDAC9, HEATR1, HECW2, HELB, HERC1, HERC2, HLA-A, HLA-B,
HLX, HOXA3, HOXD11, HP, HPDL, HSD11B1, HTR6, HYDIN, IARS1, IFFO1, IFNA10, IFNLR1, IGLL5, IGSF10, IGSF3, IL20RB, IL33R, IL36G, IMMP1L, IMPG1, ING4, INPP5D, INPP5F, INPPL1, INTS1,
IQGAP2, IRF7, IRGC, IRS1, IRS4, IRX1, ITFG2, ITGA1, ITGA2B, ITGAD, ITGAV, ITIH2, ITIH5, JAG1, JMY, JPH3, KANK4, KAZN, KCNC2, KCNH7, KCNJ3, KCNK9, KCNMA1, KCNN3, KCNQ1,
KDELR2, KDM4C, KDM5C, KIAA0586, KIAA0825, KIAA1671, KIF13A, KIF20B, KIF22, KIF2B, KIF5C, KIR2DL1, KIR2DL3, KIR2DL4, KIR3DL1, KIR3DL2, KIRREL3, KLHDC1, KLHL14, KLHL33, KLK3, KMT2C, KMT2D, KNL1, KRT26,
KRT28, KRT37, KRT6B, KRT8P11, KRTAP10-12, KRTAP10-2, KRTAP20-3, KTN1, L3MBTL3, LACRT, LAMB4, LARP4B, LCE3E, LCN6, LCT, LEMD2, LHX2, LILRA1, LILRB2, LILRB3, LIMCH1, LMCD1, LONP2, LPCAT2, LRATD2,
LRP1B, LRP2, LRP3, LRRC3B, LRRC43, LRRC7, LRRC71, LRRIQ4, LRTOMT, LSP1, LTB4R2, LYPD2, LYST, MACF1, MAGEA8, MAGI2, MAP4K1, MAP7D3, MARCKS, MARF1, MAST4, MBD5, MBL2, MCCC1, MCF2L,
MCRS1, MDGA1, ME1, ME3, MEGF8, MEGF9, MET, METAP1D, METRN, MGA, MGAM, MGAT3, MGAT4C, MIA2, MICU2, MINDY3, MKLN1, MKRN3, MMEL1, MMP20, MMP8, MOCS1, MON2, MRC2, MRGPRX1,
MSC, MSH4, MST1, MTCL2, MTHFD1, MTHFSD, MUC12, MUC16, MUC19, MUC4, MUC5AC, MUC5B, MUC6, MXRA5, MYBPC2, MYH10, MYH11, MYH4, MYH6, MYLK4, MYO18B, MYO1G, MYO5C, MYOM3, MYT1L,
NAALADL1, NADK, NBAS, NBEA, NBPF10, NCKAP1L, NCKAP5, NCKAP5L, NCOR1, NDN, NEB, NECAB2, NEGR1, NEK8, NELL2, NEMF, NEMP2, NEUROG3, NFATC2, NFKB2, NFYC, NHERF4, NIT2, NKAIN3, NKX2-3,
NLRP11, NLRP2, NLRP3, NLRP5, NLRP8, NMUR1, NOB1, NOL4, NOM1, NOS1, NPBWR1, NPFFR1, NPIPB15, NPVF, NR3C1, NR3C2, NRAP, NRAS, NRG1, NRN1L, NRXN1, NSMCE4A, NSUN2, NTM, NTSR1,
NUCLEOLIN, NUDT14, NUTM2G, NWD1, NXNL1, NXPE2, OAZ3, OBSCN, OCA2, ODAD1, OFCC1, OGDHL, OIP5, OLFML2B, OPRM1, OR10A4, OR10G6, OR10J1, OR10P1, OR10W1, OR13F1, OR13G1, OR1A1, OR1B1, OR1C1,
OR1L6, OR1S1, OR1S2, OR2AG1, OR2AK2, OR2D3, OR2J2, OR2K2, OR2L8, OR2M2, OR2M3, OR2T12, OR2T2, OR2T27, OR2T3, OR2T33, OR2Y1, OR4A13P, OR4C13, OR4C15, OR4N4, OR4P4, OR51B4, OR51G2, OR52I1,
OR52I2, OR56B4, OR5AS1, OR5K3, OR5M8, OR5T1, OR5T3, OR7A2P, OR7D4, OR8B3, OR8H1, OR8I2, OR9G1, OTOG, OTUD4P1, OTUD6B, OXSM, PAG1, PAPPA, PAPPA2, PASK, PCDH12, PCDH15, PCDH19, PCDH7,
PCDHA1, PCDHA4, PCDHB11, PCDHB3, PCDHB8, PCDHGA9, PCMT1, PCNT, PCYOX1, PDC, PDCD11, PDE1A, PDE2A, PDE6C, PDE8A, PDLIM5, PDPR, PDZRN4, PF4, PGAM4, PGD, PHETA1, PIF1, PITX2, PIWIL4,
PKD1, PKD2L1, PKHD1L1, PKN1, PLCH1, PLCH2, PLCL1, PLEKHM2, PLEKHO2, PLS1, PLXNA4, PMFBP1, PNCK, POLR1A, POM121, POM121L12, POMGNT1, POSTN, POTEC, POTEF, POTEG, POTEH, POTEI, POTEJ, PPBP,
PPFIA3, PPIB, PPL, PPP1CA, PPP1R7, PRB2, PRDM16, PRDM9, PREPL, PREX2, PRG4, PRH2, PRKAG3, PRKAR2B, PRKCG, PRKD2, PRMT2, PRMT7, PRMT9, PROKR1, PRR12, PRRG2, PSG6, PTGER3, PTGFR,
PTGFRN, PTPRF, PTPRK, PTPRZ1, PTTG1, PVRIG, PXDN, PYGL, QRFPR, QTMAN, R3HDM2, RAB3B, RAB9B, RABGAP1, RAG1, RANBP2, RAPGEF5, RASAL2, RASSF4, RB1, RBL2, RBM19, RCAN2, RCN2, RELN,
RETREG2, RETSAT, RFC1, RFX7, RGPD2, RGS1, RGS4, RIMS2, RIPK1, RNASE2, RPH3A, RPL15, RPL26L1, RPL6, RPLP2, RPP25, RPP40, RTL8A, RUNX1T1, RUVBL2, RYR1, RYR2, SACK1C, SALL1, SARDH,
SBNO1, SCIN, SCN10A, SCN1A, SCN7A, SCRT1, SEMA5A, SEMA6B, SEMA6D, SENP5, SENP8, SEPTIN14, SERPINA9, SERPINB5, SERPINB6, SF1, SF3A2, SGCB, SGMS2, SGSM2, SH3BP2, SH3PXD2A, SH3TC1, SHANK2, SHC4,
SHISA6, SHISA7, SKIL, SLC13A1, SLC16A14, SLC18A2, SLC24A4, SLC25A2, SLC25A52, SLC29A4, SLC30A10, SLC30A3, SLC35B3, SLC44A5, SLC4A3, SLC5A5, SLC6A18, SLC6A2, SLC7A10, SLC8A1, SLC8A3, SLC9A5, SLIT2, SMARCA4, SMG1,
SNAPC4, SNCAIP, SNTG1, SORBS1, SP140L, SPAM1, SPATA19, SPATA31A6, SPATA31D1, SPATA31D4, SPATA7, SPATC1, SPEF2, SPMIP8, SPRR2D, SPTBN1, SPTBN2, SPTBN4, SPTLC2, SRBD1, SRGAP3, SRPX, SRRM2, SSH3, ST14,
ST18, ST8SIA1, STARD8, STARD9, STK10, STK32C, SULF2, SULT1C3, SUMF2, SUN1, SV2A, SYDE2, SYNPO, TACC2, TACR3, TAF5L, TARS3, TBC1D14, TBC1D3P2, TBC1D9, TBX3, TBXT, TCP10L3, TECTA, TENM2,
TEX35, TFAP2B, TG, TGM4, THBS2, THSD7A, THSD7B, TIAM2, TLR5, TMEM132B, TMEM132D, TMEM168, TMEM229B, TMEM82, TMEM87B, TMEM92, TMPRSS3, TNC, TNR, TNRC18, TNS2, TONSL, TP53, TPR, TPTE2,
TRAPPC8, TRDN, TREML1, TRIM32, TRIM33, TRIM43, TRIM49C, TRIM51, TRIM60, TRIOBP, TRIP11, TRPC3, TRPM3, TRPS1, TSC2, TSHZ3, TSNARE1, TSPAN10, TSSK2, TTC12, TTC27, TTC9C, TTN, TTYH3, TXNDC5,
UACA, UBA6, UBE2B, UBE3C, UBE3D, UBE4B, UBR1, USH2A, USP20, USP24, USP36, UTP20, VANGL2, VCAN, VCF2, VPS13B, VPS52, VSTM1, VWA2, VWC2L, WARS1, WARS2, WDFY4, WDR24, WDR36,
WDR87, WFS1, WIPF2, WNK2, WSCD1, WWOX, XIRP2, XKR7, XPO5, XPR1, ZBP1, ZBTB16, ZBTB7B, ZC2HC1B, ZC3H8, ZDHHC11B, ZDHHC6, ZFHX4, ZFPM2, ZHX3, ZMIZ2, ZMYM4, ZNF112, ZNF160, ZNF23,
ZNF234, ZNF235, ZNF257, ZNF311, ZNF347, ZNF365, ZNF41, ZNF417, ZNF446, ZNF468, ZNF532, ZNF534, ZNF540, ZNF582, ZNF638, ZNF646, ZNF665, ZNF687, ZNF692, ZNF701, ZNF714, ZNF729, ZNF783, ZNF862, ZNF92,
ZRANB2, ZSCAN5DP
